Organism: Homo sapiens
Source: Enrichr library Rare Diseases GeneRIF ARCHS4 Predictions
Set type: genes associated with a disease
Resource: https://www.ncbi.nlm.nih.gov/gene/about-generif

Genes (200):
PRPF8, CTC-518B2.8, PERP, GJB6, CHERP, LYPD3, SMARCD1, TMEM63B, SACK1G, CHD4, TICRR, VARS1, FERMT1, NOP9, FBXL19, SRRT, ADGRF4, SFN, BSG, TRIM29, PSMD3, FOXC1, NOC2L, KRT6B, PES1,
KRT14, ALOX12B, ABCA12, PGLYRP3, FSCN1, DIDO1, CERS3, KIFC1, RCC2, SND1, SMPD4, NPLOC4, SSRP1, SLC39A7, HTT, HOXD13, DUS1L, STRIP2, ZNF598, PNLIPRP3, CDK2, GANAB, LMNB2, BCO1, AMOTL1,
KDM5C, S100A7A, DHX37, BAG6, PRRC2A, SLC7A1, ANXA8L1, LARP1, PPP5C, SNAPC4, KDELR1, PKP3, TBC1D16, PRMT1, DSG3, PHRF1, GCN1, SPINDOC, CAD, ICMT, DDX54, U2AF2, KHSRP, NUP205, S100A7,
PRPF19, HNRNPUL1, POLR2A, PARP1, ILF3, MPZ, ITGAV, TAF15, EIF3B, PDIA6, NCLN, PLXNA1, HNRNPL, TRRAP, LAMA5, INCENP, SHMT2, CNOT12, ATAD3A, SLC12A4, NECTIN1, NOMO1, INPPL1, TRIP6, PDIA4,
GRHL3, SLC1A5, HUWE1, PTBP1, SRCAP, GJB5, H2AX, SPRR1B, KRT16, SERPINB5, TRIM28, RLBP1, MICALL1, TGM1, SERPINF1, KRT5, NME2, MYO1E, COL17A1, KRT6A, SNRPA, AP3D1, JUP, CARM1, ZBTB12,
TP63, IL36RN, GTF3C1, IPO4, AHCY, STRN4, MTOR, DMKN, URB1, KLK5, LSR, CDK16, RNF40, CLCA2, LAD1, TYR, KRT6C, PYCR1, EEF2, MYBBP1A, SF3A2, PKP1, IGSF3, SETD1A, IL36G,
ARSI, DAZAP1, SF3B3, POLD1, ZNF282, CDH3, ADRM1, DSC2, E2F1, VAV2, TYRP1, LGALS7, DSP, IVL, DSC3, SLC22A8, NFE2L1, ESPL1, GEMIN4, PGLYRP4, SDC1, TRAP1, GJB3, MRPL12, UBA1,
PTK7, MDC1, POM121, SMG5, SENP3, ACIN1, MOGS, FGFBP1, SNRNP200, EIF4G1, THOP1, CNOT1, LONP1, HCFC1, SLC4A2, ERF, TCOF1, ATXN2L, MAZ, UBR4, CLUH, PI3, SPRR1A, HOXD10, MYBL2

Set: Microphthalmia syndromic 9
